regulation of protein transport (GO:0051223)
Caenorhabditis elegans, WormEnrichr library GO Biological Process AutoRIF Predicted zscore

Set type: genes predicted for the term from their co-expression with genes already linked to it

Genes (200):
aat-5, abts-3, acy-1, acy-3, aex-3, arcp-1, atgp-1, avr-14, B0198.3, bam-2, bug-1, C11E4.6, C14A4.12, C26D10.6, C29H12.6, C34F6.10, C35E7.4, camt-1, ccb-1, cdk-14, cdka-1, ceh-18, cest-19, cfi-1, che-12,
ckr-2, clip-1, cmk-1, cpna-5, daf-5, dep-1, dgk-1, dgk-5, DH11.5, dlk-1, dmsr-1, dop-5, dyc-1, dyn-1, egl-10, egl-15, egl-19, egl-2, egl-30, egl-44, egl-8, exc-5, exc-7, exp-2, F10E7.9,
F21D12.3, F26F12.3, F28C1.3, F28E10.1, F32B5.7, F33G12.6, F42C5.9, F54E4.3, feh-1, fmil-1, frm-3, gar-2, gar-3, gbb-1, gfrl-1, gid-2, gpa-7, gpcp-1, H01G02.3, H10E21.5, hda-4, hif-1, hlh-30, ida-1, ilcr-1,
inx-1, jip-1, jnk-1, jph-1, K02A6.3, K05F1.6, K09F5.6, kcc-2, kcnl-1, kin-1, kin-2, kin-29, klc-2, klp-4, lad-2, lec-3, lev-10, lgc-39, lim-9, lin-14, lin-18, lin-2, lin-59, M02E1.1, madd-4,
marc-5, mef-2, mfsd-6, mig-39, miz-1, mlk-1, mpz-1, nca-2, ncx-4, nep-11, nep-21, nep-26, nhr-1, nhr-3, nhr-40, nhr-88, nlr-1, nrx-1, nssp-70, olrn-1, pde-1, pde-4, pdfr-1, pef-1, pitp-1,
plc-1, plx-2, ptl-1, ptp-1, ptp-3, qui-1, R05G6.10, rbf-1, rgs-6, rhgf-1, rig-3, rpy-1, sad-1, saeg-1, seb-3, sem-4, shl-1, sipa-1, slo-1, sma-9, snt-4, soc-2, sol-1, spv-1, syd-1,
syg-1, T12A7.2, T13H5.1, T23F2.2, T28D6.4, tag-180, tax-6, tmc-1, tom-1, tpa-1, trk-1, unc-1, unc-10, unc-103, unc-104, unc-13, unc-14, unc-16, unc-18, unc-2, unc-36, unc-41, unc-43, unc-44, unc-49,
unc-53, unc-58, unc-64, unc-7, unc-70, unc-73, unc-79, unc-80, unc-82, unc-83, unc-9, vhp-1, W03G11.4, W06H8.6, Y43F8C.3, Y54G2A.26, Y64G10A.7, Y73F8A.5, Y9C2UA.1, zag-1, ZC581.9, zfh-2, zfp-1, ZK265.7, ZK287.1
